SMAD2
Homo sapiens, Harmonizome dataset ChEA Transcription Factor Targets

SMAD family member 2. The protein encoded by this gene belongs to the SMAD, a family of proteins similar to the gene products of the Drosophila gene 'mothers against decapentaplegic' (Mad) and the C. elegans gene Sma. SMAD proteins are signal transducers and transcriptional modulators that mediate multiple signaling pathways. This protein mediates the signal of the transforming growth factor (TGF)-beta, and thus regulates multiple cellular processes, such as cell proliferation, apoptosis, and differentiation. This protein is recruited to the TGF-beta receptors through its interaction with the SMAD anchor for receptor activation (SARA) protein. In response to TGF-beta signal, this protein is phosphorylated by the TGF-beta receptors. The phosphorylation induces the dissociation of this protein with SARA and the association with the family member SMAD4. The association with SMAD4 is important for the translocation of this protein into the nucleus, where it binds to target promoters and forms a transcription repressor complex with other cofactors. This protein can also be phosphorylated by activin type 1 receptor kinase, and mediates the signal from the activin. Alternatively spliced transcript variants have been observed for this gene. [provided by RefSeq, May 2012] (NCBI Entrez Gene Database, 4087)

Link: http://www.ncbi.nlm.nih.gov/gene/4087
Set type: transcription factor
Association: target gene-transcription factor associations from low-throughput or high-throughput transcription factor functional studies
Measurement: association by data aggregation

Genes (1854):
ABCA5, ABCB6, ABCB8, ABCC1, ABCC11, ABCF1, ABCF2, ABHD11, ABHD2, ABITRAM, ABL1, ABL2, ABLIM1, ABR, ACAA2, ACAD9, ACADSB, ACADVL, ACAP1, ACOT2, ACOX1, ACP3, ACTB, ACTN1, ACTR1A,
ACTR3B, ACTR5, ACYP1, ADAM19, ADAM9, ADAMTS6, ADGRF1, ADGRF2P, ADGRF4, ADGRG1, ADGRG6, ADIRF, ADK, ADM, ADPRHL1, ADRA1B, ADRM1, AEN, AFAP1L2, AFDN, AFG2B, AFG3L1P, AFG3L2, AGAP3, AGGF1,
AGPS, AGR2, AGTPBP1, AHNAK, AHR, AIDA, AIFM1, AJUBA, AKAP13, AKIP1, AKIRIN2, AKR1C1, AKR1C2, AKT1S1, ALCAM, ALDH3A1, ALDH4A1, ALG2, ALG3, ALKBH4, ALKBH5, ALOXE3, ALX4, AMELX, AMOTL1,
AMOTL2, ANGPTL4, ANKMY1, ANKRD1, ANKRD10, ANKRD2, ANKRD28, ANKRD49, ANKRD7, ANKS6, ANLN, ANO1, ANO8, ANTXR2, ANXA1, ANXA11, ANXA2, ANXA2R, ANXA3, ANXA4, ANXA8L1, AP1S2, AP3S1, AP4B1, AP4E1,
APOBEC3C, APOBEC3D, APOO, APP, AQP3, ARFGAP3, ARHGAP11A, ARHGAP12, ARHGAP21, ARHGAP22, ARHGAP32, ARHGAP6, ARHGDIB, ARHGEF10, ARHGEF18, ARHGEF3, ARHGEF5, ARID1A, ARID1B, ARID2, ARID3B, ARID4A, ARID5A, ARK2C, ARL14,
ARL4A, ARNT2, ARRB2, ARRDC1, ARRDC4, ARSB, ARTN, ASB10, ASB2, ASB5, ASCL2, ASH2L, ASIC3, ATAD2, ATAT1, ATF3, ATG12, ATG13, ATG16L1, ATG16L2, ATG9B, ATOH7, ATOSA, ATP1B3, ATP2C1,
ATP6V1A, ATP6V1D, ATP6V1E1, ATXN1, AVEN, AVPI1, AZIN1, B3GALNT2, B3GNT3, B3GNT5, BABAM2, BACH1, BAIAP2, BAIAP2L1, BAZ1B, BAZ2B, BBC3, BBOX1, BCAR3, BCAT1, BCL10, BCL2L11, BCL7B, BCL9L, BCR,
BEND6, BFSP1, BHLHE40, BHLHE41, BICD1, BIRC3, BLCAP, BLOC1S2, BLZF1, BMF, BMP2K, BMPR2, BMS1, BNC1, BOLA2, BORCS6, BRD2, BRIX1, BRMS1L, BROX, BSPRY, BTBD10, BTBD7, BTG1, BTG2,
BUD23, BUD31, C10orf67, C1orf116, C1orf21, C1QBP, C2CD4A, C3orf52, C4orf36, C8orf74, C9orf163, C9orf43, C9orf78, CALCR, CALD1, CALHM3, CALM3, CAMK1G, CAMKK1, CAND1, CAP1, CAP2, CAPN15, CAPN3, CAPNS1,
CAPS2, CARNMT1, CASP1, CASP9, CAST, CASZ1, CATSPER2, CATSPER2P1, CAV1, CAVIN3, CBL, CBX3, CBX6, CCDC121, CCDC14, CCDC181, CCDC191, CCDC198, CCDC50, CCDC88A, CCDC88B, CCL2, CCM2L, CCN1, CCN2,
CCNB2, CCNL1, CCP110, CCPG1, CD109, CD151, CD36, CD44, CD55, CD59, CDC14B, CDC14C, CDC42BPG, CDC42EP3, CDC45, CDC6, CDCA4, CDCA7L, CDH13, CDK11B, CDK18, CDK3, CDK5, CDKN1A, CDR2L,
CDV3, CDYL, CELA3B, CELF5, CEMIP, CEMIP2, CEP350, CEP57, CEP95, CERK, CFAP263, CFAP45, CFAP68, CFLAR, CFLAR-AS1, CGB3, CGN, CHCHD7, CHD1, CHD3, CHD9, CHML, CHMP3, CHMP4B, CHPF2,
CHRM5, CHRNA9, CHST6, CIMAP1C, CIPC, CIRBP, CIZ1, CKMT1B, CLCF1, CLCN3, CLCN6, CLDN1, CLDN14, CLDN3, CLDN4, CLDN6, CLDN7, CLIP1, CLIP2, CLK4, CLSTN1, CLTC, CLTRN, CLU, CMIP,
CNIH1, CNN2, CNOT1, CNOT12, CNTNAP3, COA8, COBLL1, COL12A1, COL17A1, COL18A1, COL18A1-AS1, COL4A1, COL7A1, COP1, COPS8, COQ2, COQ4, COQ8B, CORO1C, COTL1, COX8C, CPA4, CPNE2, CPOX, CPSF6,
CRABP2, CRACR2B, CREB1, CREB3, CREB5, CREG2, CRIM1, CRY1, CRYBG2, CRYGN, CSMD2, CSNK1G3, CSRNP1, CSTF2T, CTBS, CTDSPL2, CTNNAL1, CTNNB1, CTNND1, CTPS1, CTPS2, CTSB, CTSV, CTSZ, CUEDC1,
CWC27, CXCL6, CXCR5, CXXC5, CYFIP2, CYP26B1, CYP27C1, CYP2A13, CYP2B6, CYP2B7P, CYP2E1, DAB2IP, DACT1, DAPP1, DCAF11, DCLRE1A, DCLRE1B, DCPH1, DCST2, DCUN1D2, DDA1, DDAH1, DDC, DDIT4, DDX39A,
DDX5, DEAF1, DEDD, DENND1B, DENND2B, DENND2C, DENND3, DENND4A, DENR, DEPDC7, DGCR6, DGKD, DHFR2, DHRS12, DHRS3, DHX32, DIDO1, DIP2C, DIP2C-AS1, DIRAS3, DIS3L, DKFZP451A211, DKFZP547B139, DKK3, DLG4,
DLGAP1, DMTF1, DNAH5, DNAJB2, DNAJC16, DNAJC18, DNAJC2, DNAJC25, DNAJC3, DNAJC30, DNAJC9, DNM1L, DNTTIP2, DOCK5, DPP8, DRAP1, DSC2, DSE, DSG2, DSG3, DSG4, DSP, DST, DSTN, DTL,
DTNB, DTX2P1-UPK3BP1-PMS2P11, DUSP10, DUSP14, DUSP6, DYRK1A, E2F8, ECE2, ECH1, EDAR, EDIL3, EDN1, EED, EEF2KMT, EFCAB12, EFL1, EFNA1, EFNA5, EGFL8, EGFR, EGLN1, EGR2, EHD1, EHF, EID3,
EIF1, EIF1B, EIF2S1, EIF3A, EIF3J, EIF4A2, EIF4E, EIF4G2, EIF4H, ELK3, ELK4, ELL2, ELN, ELP1, EMC6, EMP1, ENAH, ENC1, ENO3, EPB41L4A, EPB41L4A-AS1, EPB42, EPHA2, EPN2, EPS8,
EPS8L1, ERAP1, EREG, ERH, ERRFI1, ESRP2, ETFA, ETS1, ETS2, EXOC3L2, EXT1, EXT2, EXTL2, EZR, F11R, F2, F2RL1, F3, F8, FADD, FADS1, FADS2, FAF2, FAM107B, FAM184A,
FAM20A, FAM217B, FAM53B, FAM76B, FAM86C1P, FANK1, FAP, FAR1, FAS, FASTK, FAT2, FAT4, FAU, FBXL18, FBXO32, FBXW4P1, FCHO2, FCHSD2, FEM1B, FERMT1, FGD2, FGD3, FGF1, FHL2, FHOD1,
FKBP1A, FKBP2, FLJ12825, FLJ13773, FLJ16124, FLOT1, FNBP1, FNTB, FOLR3, FOSL1, FOSL2, FOXA1, FOXC1, FOXO3, FOXQ1, FRK, FRMD6, FRMD8, FST, FSTL3, FUBP1, FUBP3, FUNDC2, FURIN, FYB1,
FZD9, FZR1, G3BP1, GABARAPL1, GABPB2, GAD1, GADD45A, GADD45B, GALNT11, GALNTL5, GANC, GARIN2, GAS6, GATA2, GATA3, GBA1, GBA1LP, GCLM, GDE1, GDI2, GET4, GID8, GIMAP1, GIMAP2, GIMAP4,
GIMAP5, GIMAP6, GIMAP7, GIMAP8, GIN1, GIP, GKN1, GLI2, GLIPR1L1, GLRX2, GLRX3, GLS, GLUD2, GNA11, GNA15, GNB5, GNG12, GNG5, GOLGA6B, GOLIM4, GOLM2, GPAT3, GPC1, GPD2, GPN1,
GPNMB, GPR21, GPR39, GPR87, GPRC5A, GRAP, GREB1, GRHL2, GRHL3, GSDME, GSE1, GSG1, GSN, GSPT1, GSS, GSTZ1, GTF2A1, GTF2E2, GTF2H1, GTF2H2, GTF2I, GTF2IP1, GTF2IRD1, GTF2IRD2B, GTF3C5,
GTPBP3, GUK1, GUSBP1, GUSBP15, GUSBP2, GUSBP4, H2AC17, H2AC18, H2AC7, H2AC8, H2AJ, H2AX, H2AZ2, H2BC11, H2BC12, H2BC13, H2BC14, H2BC3, H3-3B, H3-7, H3C12, H4C15, HABP4, HAUS4, HBEGF,
HCAR3, HCFC1R1, HDGF, HEATR1, HEATR4, HECTD1, HELZ, HERC4, HERPUD2, HES1, HIBCH, HIC2, HIP1R, HLA-E, HMCN2, HMGB4, HMGN2, HNRNPA2B1, HNRNPH1, HNRNPH3, HNRNPK, HNRNPU, HNRNPUL1, HOMER1, HOXA10,
HOXA11, HOXA2, HOXA3, HOXA4, HOXA5, HOXA6, HOXA7, HOXA9, HOXC4, HOXC5, HOXC6, HOXC8, HOXC9, HOXD11, HROB, HS3ST2, HSDL2, HSP90AA1, HSP90AB1, HSPA4L, HSPA5, HSPB1, HSPB8, HSPBAP1, HSPE1,
HTR1D, ID1, ID3, IDE, IDI1, IER3, IER5, IFNGR1, IFNK, IFRD1, IFT122, IGF1R, IGFBP3, IKBKG, IKZF5, IL18, IL1A, IL1R2, IL1RN, IL24, IL33R, IL38, IL4I1, IL4R, IL6R,
IL7R, ILF2, INA, INIP, INO80C, INPP5A, INSIG2, INTS7, IRAG2, IRF2BP2, IRF2BPL, IRF6, IRX4, IRX5, ISY1, ITGA2, ITGA3, ITGAV, ITGB1, ITGB8, ITGBL1, ITPKC, ITPRIP, ITSN2, IVL,
IVNS1ABP, IWS1, JARID2, JMJD1C, JPT1, JUNB, JUP, KANK1, KANK4, KAT6A, KBTBD2, KBTBD6, KCNG3, KCNH2, KCNJ15, KCNK1, KCNK15, KCNN4, KCTD1, KCTD3, KDM3A, KDM5B, KDSR, KIAA0040, KIAA0513,
KIAA0753, KIFC3, KIR2DL5B, KIR2DS1, KIR2DS3, KIR2DS4, KIR2DS5, KIR3DL1, KLC1, KLC3, KLC4, KLF10, KLF3, KLF4, KLF6, KLF7, KLK6, KLRC1, KLRC2, KLRC3, KLRD1, KMT2C, KMT5B, KMT5C, KNSTRN,
KPNA1, KPNA4, KRT13, KRT14, KRT15, KRT16, KRT17, KRT19, KRT33A, KRT37, KRT5, KRT6A, KRT6B, KRT6C, KRT7, KRT71, KRT72, KRT74, KRT76, KRT78, KRT79, KRT8, KRT80, KRT9, KRTAP4-11,
KYNU, LAD1, LAMA5, LAMB3, LAMC1, LAMC2, LAPTM5, LAT2, LDHA, LDHAL6A, LDHC, LDOC1, LEO1, LGALS3, LGALS8, LGALS9, LIF, LILRA1, LILRB1, LILRB4, LIMA1, LIMCH1, LIMK1, LIMK2, LIN54,
LINC00472, LINC00869, LINC01555, LINC02915, LMO4, LNPEP, LNX2, LOC284912, LOC338620, LOC401317, LOC441454, LOC541472, LOC541473, LOC554174, LOC613037, LOC644090, LOXL4, LPAR5, LPXN, LRATD2, LRCH1, LRFN4, LRIG3, LRP1, LRP11,
LRRC28, LRRC37A5P, LRRC37B, LRRC37BP1, LRRC57, LRRC61, LRRC8A, LRTOMT, LSM10, LSM8, LTBP2, LTBP3, LUZP2, LYPD1, LYPD3, LYSET, MAB21L4, MAFK, MAGI1, MAGI3, MAL2, MALAT1, MALT1, MAML2, MAN1B1,
MAP1B, MAP2K3, MAP3K14, MAP3K4, MAP3K8, MAP3K9, MAPK6, MAPK8, MAPRE2, MARF1, MARK3, MARVELD1, MASTL, MATR3, MAX, MAZ, MB21D2, MBD4, MBNL1, MBNL2, MBOAT1, MBOAT2, MBTD1, MC1R, MCF2L2,
MCFD2, MCL1, MCU, MCUB, MDC1, MDFI, MDM2, MEAK7, MED19, MED28, MEF2A, MELTF, MESD, MET, METAP2, METTL17, METTL27, MEX3B, MFN2, MFSD12, MGC20647, MGME1, MGST3, MIA2, MIB1,
MICALL1, MICALL2, MIPOL1, MISP, MITF, MKKS, MLLT10, MMP10, MMP13, MMP9, MMRN2, MNT, MOAP1, MOB3B, MOB4, MORF4L1, MPLKIP, MPZL1, MPZL2, MRE11, MRPL2, MRPL49, MRPS18B, MS4A14, MS4A6E,
MS4A7, MSANTD3, MT2A, MTFP1, MTHFR, MTHFS, MTMR1, MTMR11, MTURN, MTUS1, MVP, MXRA7, MYC, MYH11, MYH13, MYH9, MYL10, MYLK, MYO10, MYO15A, MYO1G, MYO5B, MYOF, MYORG, MZT2B,
NAA40, NAA50, NAB2, NADK, NAIP, NAMPT, NANP, NAV2, NBPF12, NBPF15, NBPF17P, NBPF9, NCEH1, NCLN, NCOA7, NDE1, NDFIP1, NDFIP2, NDRG1, NDST1, NDUFB2, NEBL, NEDD4, NEDD4L, NEGR1,
NEK6, NEK8, NET1, NFE2L1, NFIL3, NFKB1, NFKBIA, NFX1, NGF, NHLRC2, NHS, NIBAN2, NID2, NIT2, NLRP1, NMD3, NME1, NME2, NME7, NMRK1, NOCT, NOS3, NOTCH2, NOTCH2NLA, NPC1,
NPC1L1, NPM3, NPSA, NPTN, NQO2, NR1D1, NR4A3, NRL, NSFL1C, NSUN3, NSUN5, NT5E, NTN1, NUB1, NUCKS1, NUDCD3, NUDT18, NUMA1, NUP37, NUP42, NUP62, NUP88, NUSAP1, NXT1, OGFRL1,
OGT, OIP5, OLFML2A, OLR1, OPN3, OR2A20P, OR2A9P, OR7C1, ORC6, ORMDL3, OSBPL1A, OSBPL3, OSBPL7, OSGIN2, OSTF1, OVOL1, P2RY14, P2RY2, PACSIN3, PAFAH1B1, PAFAH1B2, PAGR1, PAK6, PALD1, PALM2AKAP2,
PALS1, PAN3, PARP1, PARP4, PARP8, PARPBP, PAWR, PBLD, PC, PCBP1, PCDH1, PCDHGA1, PCDHGA10, PCDHGA11, PCDHGA12, PCDHGA2, PCDHGA3, PCDHGA4, PCDHGA5, PCDHGA6, PCDHGA7, PCDHGA8, PCDHGA9, PCDHGB1, PCDHGB2,
PCDHGB3, PCDHGB4, PCDHGB5, PCDHGB6, PCDHGB7, PCDHGB8P, PCDHGC4, PCDHGC5, PCK2, PDAP1, PDCD6, PDE10A, PDE4D, PDE4DIP, PDLIM1, PDLIM2, PERP, PEX13, PFKFB2, PFN1, PGLS, PHF13, PHF19, PHF21A, PHIP,
PHLDA2, PHLDB1, PHLDB2, PHLPP1, PICALM, PIK3C2B, PIM1, PIP5K1A, PISD, PITPNM2, PIWIL1, PKM, PKP1, PKP2, PLA2G2E, PLA2G6, PLAG1, PLAU, PLB1, PLCXD2, PLD1, PLEC, PLEK2, PLEKHA1, PLEKHA4,
PLEKHA8, PLEKHA8P1, PLEKHF1, PLEKHH2, PLOD2, PLP2, PLS3, PLXNA2, PMAIP1, PMEPA1, PML, PMS2P1, PMS2P2, PMS2P5, PMVK, PNMA1, PNP, PNPLA2, POC1B, POGZ, POLD4, POLE3, POLG, POLR1D, POLR1G,
POLR2J, POLR2J3, POLR2J4, POLR3E, POMT2, PPA1, PPIP5K1, PPIP5K2, PPM1A, PPM1J, PPP1R12B, PPP1R13L, PPP1R15A, PPP1R3D, PPP2R2D, PPP2R5A, PPP2R5C, PPP3CA, PRDM10, PRDM10-DT, PRDX1, PRDX6, PRKAB2, PRKAG2, PRKCH,
PRKN, PRKRIP1, PRMT2IP, PRNP, PRR15, PRR3, PRR34, PRRG4, PRRT1, PRRT2, PRSS22, PRSS23, PRSS54, PRXL2A, PSCA, PSEN1, PSMB7, PSMC2, PSMD14, PSPC1, PTBP3, PTGER1, PTGES, PTGFRN, PTHLH,
PTK2, PTMA, PTP4A1, PTPN21, PTPRB, PTPRF, PTPRK, PTPRS, PTPRU, PTS, PUM1, PURB, PUS10, PXN, QKI, QSOX1, QTRT2, RAB27B, RAB38, RAB40C, RAB4A, RABEP1, RABGAP1, RABGAP1L, RABL2A,
RABL2B, RAD1, RAD18, RAD9A, RANBP2, RANGAP1, RAP2A, RAP2B, RAPGEF1, RAPH1, RARB, RARRES2, RASA2, RASA4, RASAL2, RASEF, RASGRF1, RASSF5, RBBP5, RBKS, RBM25, RBMS3, RBPJ, RCBTB1, RCC1,
RCC1L, RCC2, RCSD1, RDH11, RDH13, RDH16, RDX, REEP5, RELT, REPIN1, REV1, REV3L, RFC2, RFK, RGPD6, RGS12, RGS3, RHBDD1, RHCG, RHEB, RHOBTB3, RHOC, RHOD, RHOF, RHOJ,
RHOU, RIMBP3, RIMBP3B, RIMBP3C, RIN1, RIN2, RIN3, RING1, RIOK3, RIPK4, RMC1, RMI1, RMND1, RNF103, RNF11, RNF144B, RNF146, RNF152, RNF168, RNF169, RNF212, RNH1, RNPEPL1, RO60, RP1L1,
RPAIN, RPL24, RPL3, RPL32P3, RPL37, RPL4, RPLP2, RPS18P1, RPS27L, RRP15, RSPRY1, RTKN2, RTN4, RTTN, RUNX1, RUNX1-IT1, RWDD1, RXRB, RYK, S100A10, S100A2, S100P, S100PBP, S1PR4, SAAL1,
SACK1A, SALL4, SAMD1, SAMD9, SAMSN1, SARAF, SAT1, SAV1, SBDS, SCD, SCNN1A, SCRN1, SCYL3, SDK1, SDR16C5, SEC14L2, SEC61B, SELENOH, SEMA3C, SERF1A, SERINC2, SERPINB13, SERPINB2, SERPINB5, SERPINB7,
SERPINB8, SERPIND1, SERPINE1, SERTAD2, SERTAD3, SERTAD4, SESTD1, SETBP1, SETD6, SFN, SFR1, SFSWAP, SFT2D2, SFXN4, SGCZ, SGMS1, SGPL1, SH2D3A, SH2D4A, SH3GL1P2, SH3PXD2A, SH3RF1, SH3RF2, SHC3, SHLD2,
SHTN1, SIAH2, SIGIRR, SIGLEC11, SIK2, SIN3A, SIRPB2, SKAP2, SKIL, SLC12A3, SLC12A8, SLC16A1, SLC19A2, SLC1A3, SLC20A1, SLC25A12, SLC25A24, SLC25A28, SLC25A45, SLC26A5, SLC30A7, SLC31A2, SLC33A1, SLC35D1, SLC35E2A,
SLC35F2, SLC36A2, SLC37A2, SLC38A2, SLC39A13, SLC39A9, SLC3A2, SLC47A2, SLC49A4, SLC4A11, SLC4A2, SLC50A1, SLC6A15, SLC7A1, SLC7A5, SLC7A5P2, SLC7A6, SLC7A8, SLC8A1, SLC9A1, SLC9D1, SLX1B, SLX4IP, SMAD1, SMAD3,
SMAD6, SMAD7, SMARCD3, SMC2, SMG1, SMG7, SMG9, SMIM3, SMN2, SMOX, SMPD1, SMPD4, SMURF1, SMURF2, SMYD2, SNAI2, SNAP23, SNCG, SNHG3, SNORA74A, SNRPE, SNX16, SNX5, SNX7, SOAT1,
SOCS6, SOS2, SOST, SOX12, SPAG9, SPATA1, SPATA12, SPCS2, SPDYE1, SPECC1, SPIN1, SPINK1, SPMIP3, SPON2, SPRED1, SPRED2, SPTB, SPTBN1, SPTLC2, SPTLC3, SQOR, SREBF1, SREK1IP1, SRI, SRSF3,
SRSF7, SRY, SSBP3, ST20, ST20-AS1, ST3GAL4, ST3GAL5, ST6GAL2, ST6GALNAC4, ST7, ST7-OT4, STAG3L2, STAM2, STARD13, STARD4, STK10, STK17A, STK40, STOM, STON2, STRC, STRN, STX10, STX1A, STX6,
STYX, SUCLA2, SUCO, SUFU, SUGCT, SULF2, SULT1A4, SUMO2, SUN1, SUPT16H, SUSD1, SUSD6, SVIL, SWAP70, SYK, SYNE2, SYNPO, SYTL2, TAAR1, TACSTD2, TADA1, TAF5L, TAGLN2, TALDO1, TAX1BP1,
TAX1BP3, TBC1D13, TBC1D15, TBC1D17, TBC1D2, TBK1, TBL1XR1, TBL2, TBX19, TBX3, TCEA1, TCF4, TECR, TEDC1, TEFM, TES, TEX12, TFAP2A, TFAP2C, TFPI2, TGFA, TGFB2, TGFBI, TGIF1, TGIF2,
TGM2, THADA, THAP9, THBD, THBS1, THEMIS, THOC6, THRA, TIAM2, TIMM10, TINAGL1, TIPARP, TJP1, TJP2, TLCD1, TLCD3A, TLE1, TLN1, TLNRD1, TM2D2, TM4SF1, TMBIM1, TMED10, TMED8, TMEFF1,
TMEM105, TMEM107, TMEM170A, TMEM176A, TMEM176B, TMEM245, TMEM259, TMEM268, TMEM270, TMEM45B, TMEM52B, TMEM80, TMEM87A, TMEM87B, TMEM95, TMOD3, TMPRSS11D, TMPRSS4, TMTC3, TMUB1, TMX2, TNC, TNFAIP8, TNFRSF10B, TNFRSF12A,
TNFRSF1A, TNFSF15, TNFSF18, TNK2, TNPO1, TOB1, TOP2B, TOR1AIP1, TOR3A, TPD52, TPM3, TPM4, TPRA1, TRA2B, TRAF3IP2, TRAF7, TRAK1, TRAM1, TRAPPC3, TRDMT1, TRIM25, TRIM26, TRIM32, TRIM34, TRIM50,
TRIM55, TRIM56, TRIM6, TRIM6-TRIM34, TRIM78P, TRIM8, TRUB2, TSC22D1, TSC22D2, TSKU, TSPAN15, TSPAN18, TSPAN4, TSPAN5, TTBK2, TTC23, TTC7A, TTL, TUBA1A, TUBA1C, TUBB, TUBB2A, TUBB2B, TUBB6, TUFT1,
TUT1, TUT4, TXN, TXNRD1, TYRO3, TYRO3P, TYW1, UACA, UAP1, UBALD1, UBC, UBE2D1, UBE2Q2, UBE2R2, UBL3, UBQLN1, UBR7, UCHL5, UFD1, UGT1A1, UGT1A10, UGT1A3, UGT1A4, UGT1A5, UGT1A6,
UGT1A7, UGT1A8, UGT1A9, UHRF1, ULBP3, UNC79, UPK1B, UPP1, URB2, USP20, USP3, USPL1, UST, UTP25, UTRN, VCL, VCPIP1, VDAC2, VIM, VOPP1, VPS13B, VPS13C, VPS18, VPS35, VPS35L,
VPS36, VPS37B, VPS37C, VPS37D, VSNL1, VTI1B, VWCE, WASF2, WASH2P, WASH3P, WBP4, WDFY3, WDR18, WDR31, WDR37, WDR81, WDR86, WDR89, WEE1, WNT2B, WNT9A, WSB1, WWC1, WWTR1, XDH,
XIAP, XKR7, XRCC2, XRCC3, XRRA1, YAP1, YARS1, YARS2, YME1L1, YOD1, YWHAQ, YWHAZ, YY1, ZBED10P, ZBED2, ZBED5, ZBP1, ZBTB1, ZBTB25, ZBTB26, ZBTB6, ZC3H12A, ZC3H7A, ZDHHC3, ZDHHC5,
ZFAND5, ZFAS1, ZFP36L1, ZFP91, ZMYND8, ZNF143, ZNF148, ZNF165, ZNF326, ZNF335, ZNF33A, ZNF341, ZNF362, ZNF365, ZNF367, ZNF408, ZNF462, ZNF592, ZNF608, ZNF703, ZNF775, ZNFX1, ZNG1A, ZNG1E, ZNHIT2,
ZNRF2, ZSCAN25, ZW10, ZWILCH
